neurodegeneration with brain iron accumulation 5
Saccharomyces cerevisiae S288C, Alliance of Genome Resources disease annotations

A neurodegeneration with brain iron accumulation that has material basis in X-linked dominant inheritance of mutation in the WDR45 gene on chromosome Xp11.23.

Identifier: DOID:0110739
Synonyms: BETA-PROPELLER PROTEIN-ASSOCIATED NEURODEGENERATION; BPAN; NBIA5; SENDA; STATIC ENCEPHALOPATHY OF CHILDHOOD WITH NEURODEGENERATION IN ADULTHOOD
Parent terms: is a X-linked dominant disease; is a neurodegeneration with brain iron accumulation
Evidence codes: IEA electronic annotation; IGI genetic interaction

Associated genes (2):
- ATG18 (phosphoinositide binding protein ATG18): implicated, IGI based on WDR45 (Hsa) PMID:42589706
- HSV2 (phosphatidylinositol-3,5-bisphosphate binding protein HSV2): implicated via orthology, IEA based on WDR45 (Hsa), Wdr45 (Mmu)
